# resistance to chemicals: normal (palmitoleic acid)

Organism: Saccharomyces cerevisiae S288C
Source: Saccharomyces Genome Database phenotype annotations

Genes whose perturbation gives this phenotype (1):
- TUS1 (Rho family guanine nucleotide exchange factor TUS1): null, classical genetics, reduced temperature (16°C), growth inhibition by palmitoleic acid is relieved due to altered membrane fluidity at lower temperat PMID:23071506

Parent terms: is a resistance to chemicals: normal
